Disease: Leg Length Inequality
Species: Homo sapiens
Database: DisGeNET, all sources
UMLS: C0023221
Class: Finding

Score 0.1 to 0.3 (27):
ACTB, AKT1, RERE, COL2A1, DMP1, GABRD, GNAQ, MNX1, KRAS, ENPP1, PTCH1, PTEN, PURA, SALL1, SKI, KCNAB2, MAPRE2, DACT1, AGGF1, SETD5, TRPV4, PRDM16, PORCN, UBA5, ASXL3,
TUBB, NPHP3-ACAD11
